# abnormal hepatic vein connection

Organism: Mus musculus
Source: Mouse Genome Informatics, Mammalian Phenotype annotations of single-gene genotypes

any anomaly in the attachment of the hepatic vein to other vessels

Genes whose perturbation gives this phenotype (4):
- Ssr2 (signal sequence receptor, beta): Ssr2<tm1b(EUCOMM)Wtsi>/Ssr2<tm1b(EUCOMM)Wtsi>
- Capza2 (capping actin protein of muscle Z-line subunit alpha 2): Capza2<tm1b(KOMP)Wtsi>/Capza2<tm1b(KOMP)Wtsi>
- Zic2 (zinc finger protein of the cerebellum 2): Zic2<iso>/Zic2<iso> PMID:29992973
- Tulp4 (TUB like protein 4): Tulp4<tm1a(KOMP)Wtsi>/Tulp4<tm1a(KOMP)Wtsi> PMID:38115643

Identifier: MP:0013973
Parent terms: is a abnormal hepatic vein morphology
